microRNA: mmu-miR-31-5p (part 2 of 2)
Species: Mus musculus
Database: DIANA-TarBase v9

Targets supported by HITS-CLIP, continued:
Mrpl1, Mrpl28, Mrpl3, Mrps18b, Mrps21, Mrps22, Mrtfb, Ms4a4b, Ms4a4c, Msh6, Msi2, Msl1, Msl2, Msl3, Msmo1, Msn, Msrb1, mt-Co3, mt-Cytb, Mt2, Mtap, Mtch1, Mtcl2, Mtdh, Mtf1,
Mtf2, Mtfr1l, Mthfd1, Mthfd1l, Mthfd2, Mtif3, Mtmr3, Mtmr4, Mtmr6, Mtor, Mtpn, Mtrex, Mtss1, Mtss2, Mtus1, Mtx2, Mug1, Mug2, Musk, Mvk, Mxd1, Mxra7, Mxra8, Myadm, Myb,
Mybbp1a, Mybl1, Myc, Mycbp, Mycbp2, Myef2, Myf5, Myg1, Myh10, Myh3, Myh8, Myh9, Myl9, Mylip, Mylk4, Myo10, Myo18a, Myo1b, Myo5a, Myo9a, Myo9b, Myod1, Myog, Myom2, Myorg,
N4bp1, Naa10, Naa15, Naa25, Naa50, Naa60, Naa80, Nab1, Nadk, Nap1l1, Narf, Nars1, Nasp, Nav1, Nav2, Nbas, Nbdy, Nbea, Nbeal1, Nbr1, Ncald, Ncam1, Ncapd2, Ncapd3, Ncapg,
Ncapg2, Ncaph, Ncbp1, Ncdn, Nck2, Nckap1, Nckap1l, Ncln, Ncoa1, Ncoa2, Ncoa3, Ncoa6, Ncor1, Ncor2, Ncs1, Ncstn, Ndfip1, Ndfip2, Ndnf, Ndor1, Ndrg1, Ndrg2, Ndrg3, Ndufa8, Ndufa9,
Ndufb11, Ndufb9, Ndufc2, Ndufs1, Ndufs4, Ndufv2, Neb, Nedd4, Nedd9, Neil3, Nek7, Nek9, Nelfb, Neo1, Neurl1b, Neurl4, Nf1, Nf2, Nfat5, Nfatc1, Nfatc2, Nfatc3, Nfe2l1, Nfe2l2, Nfia,
Nfib, Nfic, Nfkb1, Nfkb2, Nfkbia, Nfs1, Nfx1, Nfxl1, Nfyb, Nfyc, Ngly1, Nhsl1, Niban2, Nid1, Nin, Nip7, Nipbl, Nisch, Nit1, Nit2, Nkg7, Nktr, Nln, Nlrx1, Nmd3,
Nmt2, Nnt, Noc3l, Noc4l, Nol3, Nol4l, Nol6, Nop10, Nop53, Nop56, Nop9, Nopchap1, Notch1, Notch2, Npat, Npc1, Npepps, Nphp3, Nploc4, Npm1, Nprl3, Nr1d1, Nr1d2, Nr1h2, Nr2c2,
Nr3c1, Nr4a2, Nr4a3, Nr5a2, Nr6a1, Nrap, Nras, Nrdc, Nrn1, Nrp2, Nrros, Nsd1, Nsd2, Nsd3, Nsdhl, Nsf, Nsrp1, Nsun2, Nsun4, Nsun6, Nuak1, Nub1, Nucks1, Nucleolin, Nudcd1,
Nudt4, Nudt7, Nuf2, Nufip2, Numa1, Numb, Numbl, Nup153, Nup155, Nup160, Nup205, Nup210, Nup214, Nup50, Nup58, Nup85, Nup93, Nup98, Nus1, Nxf1, Nxt1, Nynrin, Oat, Obi1, Oga,
Ogdh, Ogfod1, Ogn, Ogt, Opa1, Oplah, Orc2, Orc5, Orc6, Orm1, Ormdl1, Ormdl3, Os9, Osbp, Osbpl11, Osbpl9, Osgin1, Osm, Ost4, Ostm1, Otub2, Otud1, Otud4, Otud7b, Ovca2,
Oxa1l, Oxct1, Oxsm, Oxsr1, P2ry10, P2ry4, P3h1, P3h4, P4hb, Pabir2, Pacs2, Padi2, Paf1, Pafah1b1, Pafah1b2, Pah, Paics, Pak1ip1, Pak2, Pald1, Palld, Pals1, Pan2, Pan3, Pank1,
Pank3, Papola, Papolg, Paqr3, Paqr9, Pard6a, Parp11, Parp3, Parp4, Parpbp, Parva, Parvb, Patj, Patz1, Paxbp1, Pbk, Pbrm1, Pbx1, Pbx2, Pbxip1, Pcdh19, Pcdh7, Pcdhga12, Pcdhgc3, Pced1b,
Pcgf3, Pcgf5, Pcm1, Pcmtd1, Pcnx1, Pcsk7, Pcx, Pdcd4, Pdcd6ip, Pde2a, Pde3b, Pde4b, Pde4d, Pde5a, Pde6d, Pde7a, Pdgfc, Pdha1, Pdia3, Pdia4, Pdia6, Pdk3, Pdlim3, Pdlim7, Pdp1,
Pdpk1, Pdpr, Pds5a, Pds5b, Pdxdc1, Pdzd8, Pdzk1, Pea15a, Peak1, Pear1, Peg10, Pex11b, Pex12, Pex5, Pfas, Pfdn4, Pfkfb3, Pfkm, Pfkp, Pfn2, Pglyrp2, Pgm1, Pgm2, Pgm2l1, Pgp,
Pgrmc1, Phactr4, Phaf1, Phc2, Phc3, Phf10, Phf14, Phf20, Phf20l1, Phf21a, Phf3, Phf8, Phip, Phka2, Phlpp2, Phtf2, Pi15, Pi4k2b, Pi4ka, Pias1, Pias2, Piezo1, Piezo2, Piga, Pigc,
Pigk, Pigm, Pign, Pigp, Pigq, Pigt, Pigu, Pik3ap1, Pik3c2a, Pik3c2b, Pik3ca, Pik3cd, Pik3ip1, Pik3r1, Pik3r3, Pik3r4, Pikfyve, Pim3, Pip4k2b, Pip4p1, Pip4p2, Pip5k1a, Pitpna, Pitpnm2, Piwil2,
Pja2, Pkd1, Pkia, Pklr, Pkn2, Plag1, Plagl2, Plcb4, Plcg1, Plcl1, Plcxd2, Pld3, Plec, Plek, Plekha1, Plekha3, Plekha5, Plekhg5, Plekhh2, Plekhm1, Plekho1, Plekho2, Plg, Plk3, Plod2,
Plod3, Plpbp, Plpp1, Plpp5, Pls3, Plxna1, Plxna2, Plxna3, Plxnb1, Pmaip1, Pml, Pmpca, Pmpcb, Pnisr, Pnkp, Pnn, Pnrc1, Pofut4, Poglut1, Pogz, Pold3, Poldip2, Poldip3, Polg, Polk,
Polr1c, Polr1d, Polr1e, Polr2a, Polr2b, Polr2g, Polr2j, Polr3k, Pom121, Pomgnt1, Pomp, Pon2, Pop5, Popdc1, Popdc3, Postn, Pou2f1, Ppard, Ppfia1, Ppfibp1, Ppip5k1, Ppip5k2, Ppm1d, Ppm1f, Ppm1g,
Ppm1l, Ppme1, Ppp1ca, Ppp1r10, Ppp1r12a, Ppp1r13b, Ppp1r13l, Ppp1r14c, Ppp1r15b, Ppp1r16b, Ppp1r3b, Ppp1r3g, Ppp1r7, Ppp1r9b, Ppp2ca, Ppp2r1a, Ppp2r1b, Ppp2r2a, Ppp2r3a, Ppp2r5a, Ppp2r5c, Ppp2r5e, Ppp3ca, Ppp3cb, Ppp3cc,
Ppp3r1, Ppp6c, Ppp6r1, Ppp6r3, Pptc7, Prag1, Prc1, Prdm10, Prdm11, Prdx2, Prdx3, Prdx6, Prdx6b, Preb, Prelid1, Prelp, Prex1, Prkaca, Prkacb, Prkag2, Prkar1a, Prkar2a, Prkcq, Prkd3, Prkdc,
Prmt2ip, Prmt9, Prnp, Pros1, Prpf19, Prpf4, Prpf40a, Prpf8, Prps1, Prps1l3, Prr11, Prr12, Prr14l, Prrc1, Prrc2a, Prrc2b, Prrc2c, Prrg3, Prrx1, Prune1, Prune2, Psat1, Psd3, Psen1, Pskh1,
Psma4, Psmb9, Psmc3, Psmc5, Psmd1, Psmd10, Psmd11, Psmd13, Psmd2, Psmd3, Psme2b, Psme3, Psme4, Pspc1, Psrc1, Ptar1, Ptbp3, Ptcd3, Ptch1, Ptdss1, Pten, Ptger4, Ptgfrn, Ptgr3, Ptk2,
Ptk7, Ptma, Ptms, Ptp4a2, Ptpa, Ptpn1, Ptpn11, Ptpn14, Ptpn21, Ptpn22, Ptpn23, Ptpn3, Ptpn4, Ptpn5, Ptpn7, Ptpn9, Ptpra, Ptprc, Ptprd, Ptprf, Ptprs, Ptrh2, Pttg1ip, Pum2, Pura,
Purb, Purg, Pvr, Pwp1, Pxdn, Pxk, Pxn, Pxylp1, Pycr3, Pygl, Pzp2, Qki, Qprt, Qrich1, Qser1, Qsox1, R3hdm1, Rab10, Rab11a, Rab11fip1, Rab11fip3, Rab14, Rab1a, Rab1b, Rab24,
Rab2a, Rab33b, Rab3ip, Rab4a, Rab5c, Rab6b, Rab8a, Rab8b, Rabep1, Rabgap1l, Rabggtb, Rabl3, Rac1, Rac2, Rad21, Rad23a, Rad23b, Rad50, Rad54l2, Raf1, Rai1, Ralbp1, Ralgapa1, Ralgapb, Ranbp2,
Ranbp6, Rap1b, Rap1gap2, Rap1gds1, Rap2b, Rap2c, Rapgef1, Rapgef6, Raph1, Rara, Rarg, Rars1, Rars2, Rasa1, Rasa2, Rasa3, Rasgrp1, Rassf1, Rassf3, Rbbp4, Rbbp5, Rbbp6, Rbbp7, Rbfox2, Rbl1,
Rbm12, Rbm14, Rbm17, Rbm20, Rbm22, Rbm24, Rbm25, Rbm26, Rbm27, Rbm33, Rbm34, Rbm39, Rbm47, Rbm4b, Rbm6, Rbms1, Rbms2, Rbms3, Rbmx, Rbpj, Rbsn, Rc3h1, Rcbtb1, Rcc2, Rchy1,
Rcn2, Rcor3, Rdh10, Rdh7, Rdx, Reck, Reep3, Reep4, Reep5, Rela, Rell1, Reps1, Rere, Resf1, Rest, Retreg1, Retreg3, Rev1, Rev3l, Rffl, Rfx1, Rfx3, Rfx7, Rgp1, Rgs10,
Rgs16, Rhbdd1, Rhbdd2, Rhoa, Rhobtb1, Rhod, Rhog, Rhoq, Rhot2, Rhpn2, Ric1, Rictor, Rimoc1, Rin2, Rint1, Riok3, Ripk3, Rlf, Rlig1, Rlim, Rmdn2, Rmnd5a, Rmp64, Rnase4, Rnd1,
Rnf10, Rnf11, Rnf111, Rnf114, Rnf122, Rnf123, Rnf138, Rnf139, Rnf144b, Rnf145, Rnf146, Rnf169, Rnf19a, Rnf20, Rnf213, Rnf214, Rnf216, Rnf217, Rnf220, Rnf25, Rnf38, Rnf4, Rnf41, Rnf43, Rnmt,
Rnpep, Rnpepl1, Rock1, Rock2, Rora, Rpap2, Rpgrip1l, Rpl4, Rpl8, Rplp0, Rpn1, Rprd1b, Rprd2, Rps14, Rps6ka3, Rps6kb1, Rptor, Rraga, Rragc, Rragd, Rras2, Rrbp1, Rreb1, Rrm1, Rrn3,
Rsbn1, Rsbn1l, Rsf1, Rsl24d1, Rslcan18, Rtf2, Rtn2, Rtn3, Rtn4, Rufy2, Runx2, Runx3, Rusc1, Rusf1, Rwdd4a, Rxylt1, Ryr1, S100a1, S1pr1, S1pr2, Saal1, Sack1h, Sacm1l, Sacs, Safb,
Sall1, Sall2, Samd4, Samd4b, Samd8, Samd9l, Samhd1, Samm50, Samtor, Sap130, Sap30l, Sar1a, Sars1, Satb1, Satb2, Sbf1, Sbno1, Sbno2, Scaf11, Scaf4, Scaf8, Scamp2, Scamp5, Scara3, Scara5,
Scarb2, Scfd1, Scml4, Scn4a, Scn5a, Scrn1, Scyl2, Scyl3, Sdad1, Sdc2, Sdcbp, Sdha, Sdhaf2, Sdhd, Sec13, Sec16a, Sec16b, Sec22b, Sec23a, Sec23b, Sec23ip, Sec24a, Sec24b, Sec24c, Sec24d,
Sec31a, Sec61a1, Sec63, Secisbp2l, Sel1l, Selenof, Selenok, Selenop, Selenot, Sema3a, Sema3e, Sema4a, Sema4c, Sema4d, Sema5a, Sema6d, Senp1, Senp5, Senp7, Sephs1, Sephs2, Sepsecs, Septin1, Septin10, Septin11,
Septin2, Septin8, Septin9, Serbp1, Serhl, Serinc1, Serinc3, Serinc5, Serpina1c, Serpina1d, Serpinb1a, Serpinb6b, Serpine1, Serpinf1, Serpinf2, Serping1, Sertad2, Sesn3, Set, Setd1b, Setd2, Setd5, Setd7, Setdb1, Setx,
Sf1, Sf3a1, Sf3b1, Sf3b2, Sf3b3, Sf3b5, Sfi1, Sfmbt1, Sfpq, Sfrp2, Sfswap, Sft2d1rt, Sft2d2, Sfxn1, Sgcb, Sgms1, Sgpl1, Sgpp1, Sh2b1, Sh2b3, Sh2d1a, Sh3bgrl, Sh3bp1, Sh3bp4, Sh3d19,
Sh3glb1, Sh3kbp1, Sh3pxd2b, Shc1, Shisa5, Shmt1, Shoc2, Shox2, Shroom1, Siah1a, Siah1b, Sidt2, Sigirr, Sigmar1, Sik1, Sik2, Sik3, Sim2, Simc1, Sin3a, Sipa1l1, Sipa1l3, Sirt1, Sirt4, Sirt7,
Six1, Ski, Skic2, Skic3, Skic8, Skil, Skp1, Skp2, Sla, Slain2, Slamf7, Slc10a1, Slc10a3, Slc10a7, Slc12a2, Slc12a6, Slc13a3, Slc16a1, Slc16a2, Slc16a3, Slc17a6, Slc19a2, Slc1a2, Slc1a4, Slc20a1,
Slc20a2, Slc22a23, Slc23a2, Slc24a3, Slc25a1, Slc25a10, Slc25a11, Slc25a12, Slc25a13, Slc25a15, Slc25a16, Slc25a22, Slc25a28, Slc25a3, Slc25a32, Slc25a37, Slc25a40, Slc25a46, Slc25a47, Slc25a5, Slc25a51, Slc27a1, Slc29a1, Slc29a3, Slc2a1,
Slc2a3, Slc30a1, Slc30a4, Slc30a5, Slc30a6, Slc30a7, Slc30a9, Slc31a1, Slc33a1, Slc35a3, Slc35a5, Slc35b1, Slc35b2, Slc35d2, Slc35e1, Slc35f6, Slc36a1, Slc36a4, Slc37a3, Slc38a1, Slc38a2, Slc38a3, Slc38a6, Slc38a9, Slc39a10,
Slc39a11, Slc39a13, Slc39a14, Slc39a6, Slc40a1, Slc41a2, Slc43a2, Slc44a1, Slc44a2, Slc49a3, Slc4a7, Slc50a1, Slc5a3, Slc61a1, Slc66a2, Slc6a6, Slc6a8, Slc71a2, Slc72a1, Slc7a2, Slc7a5, Slc9a1, Slc9a9, Slco1a1, Slco4a1,
Slf2, Slfn1, Slk, Slmap, Smad2, Smad5, Smad7, Smarca2, Smarca4, Smarca5, Smarcad1, Smarcal1, Smarcc1, Smarcc2, Smarcd1, Smarcd2, Smc1a, Smc2, Smc5, Smc6, Smchd1, Smdt1, Smg1, Smg5, Smg6,
Smg7, Smg8, Smim13, Smim14, Smim30, Smndc1, Smpd3, Smpx, Smurf2, Snai2, Snap23, Snapc1, Snapin, Snd1, Snip1, Snrnp200, Snrnp27, Snrnp70, Snrpb, Snrpd3, Sntb2, Snw1, Snx12, Snx16, Snx17,
Snx18, Snx19, Snx2, Snx27, Snx3, Snx30, Snx33, Snx4, Snx6, Soat1, Socs5, Socs6, Son, Sorbs2, Sord, Sos1, Sos2, Sowahc, Sox4, Sox5, Sox9, Sp1, Sp3, Spag7, Spag9,
Spart, Spast, Spata2, Spats2l, Spcs3, Specc1, Spg11, Spg21, Sphk2, Spin4, Spns1, Spop, Spopl, Spp1, Sppl2a, Sppl3, Spred1, Spry4, Spryd3, Sptan1, Sptbn1, Sptbn2, Sptlc2, Sptssa, Spty2d1,
Sqle, Sqor, Srcap, Srd5a1, Srebf1, Srebf2, Srek1, Srm, Srp68, Srp72, Srpk1, Srpra, Srrm2, Srsf1, Srsf11, Srsf5, Srsf6, Ss18, Ss18l1, Ssh2, Ssh3, Sspn, Ssr1, Ssr2, Ssr3,
Ssr4, Ssx2ip, St13, St3gal5, St6gal1, St8sia1, St8sia4, Stag1, Stag2, Stam, Stam2, Stard3nl, Stard4, Stat3, Stat5b, Stat6, Stau1, Stau2, Steap2, Steap3, Steap4, Stil, Stim1, Stim2, Stip1,
Stk10, Stk11, Stk17b, Stk24, Stk25, Stk26, Stk35, Stk4, Stk40, Stoml1, Ston1, Strip1, Strn, Strn3, Strn4, Stt3a, Stt3b, Stx12, Stx7, Stxbp1, Stxbp2, Sucla2, Suclg1, Suclg2, Suco,
Sugp1, Sugt1, Sun1, Sun2, Supt16, Supt6, Suz12, Svil, Swt1, Syk, Sympk, Syncrip, Syne1, Syne3, Synj1, Synj2, Synpo, Synpo2, Synrg, Syvn1, Szrd1, Taf1, Taf12, Taf15, Taf2,
Taf4, Taf5, Taf5l, Taf6, Taf9b, Tagln, Tanc2, Taok1, Taok2, Taok3, Tap1, Tapt1, Tardbp, Tars1, Tasor2, Tasp1, Tat, Tax1bp1, Tbc1d1, Tbc1d13, Tbc1d14, Tbc1d15, Tbc1d20, Tbc1d22a, Tbc1d23,
Tbc1d2b, Tbc1d5, Tbccd1, Tbcd, Tbcel, Tbck, Tbk1, Tbl1x, Tbl1xr1, Tbl3, Tbrg4, Tbx18, Tcaim, Tceal9, Tceanc2, Tcerg1, Tcf25, Tcf4, Tcf7, Tcf7l1, Tcf7l2, Tcirg1, Tcp1, Tdrd3, Tdrd7,
Tead1, Tead4, Tef, Tefm, Tent4b, Tent5a, Tent5c, Terf2, Terf2ip, Tes, Tesk2, Tet1, Tet2, Tet3, Tex10, Tex2, Tex261, Tex30, Tfam, Tfcp2, Tfdp1, Tfdp2, Tfe3, Tfpi2, Tfrc,
Tg, Tgfbr1, Tgfbr2, Tgfbr3, Tgoln1, Tgs1, Thap12, Thbs1, Themis, Thoc2, Thoc5, Thra, Thrb, Thumpd3, Tia1, Tial1, Tiam1, Timm10, Timm17a, Timm50, Timm8b, Timp1, Timp3, Tiparp, Tjp1,
Tkfc, Tkt, Tlcd2, Tle3, Tle4, Tln1, Tlr4, Tlr6, Tlr7, Tm4sf1, Tm7sf2, Tm9sf1, Tm9sf2, Tm9sf3, Tm9sf4, Tmbim4, Tmbim6, Tmcc1, Tmco1, Tmed7, Tmed8, Tmed9, Tmeff1, Tmem101, Tmem106b,
Tmem11, Tmem119, Tmem129, Tmem131, Tmem131l, Tmem132a, Tmem138, Tmem161b, Tmem164, Tmem167, Tmem168, Tmem170, Tmem170b, Tmem175, Tmem176a, Tmem179b, Tmem18, Tmem183a, Tmem184b, Tmem185a, Tmem185b, Tmem204, Tmem205, Tmem214, Tmem245,
Tmem248, Tmem260, Tmem263, Tmem267, Tmem268, Tmem33, Tmem38b, Tmem39b, Tmem59, Tmem60, Tmem62, Tmem63b, Tmem64, Tmem70, Tmem86b, Tmem87b, Tmem94, Tmem9b, Tmf1, Tmod3, Tmpo, Tmtc2, Tmtc3, Tmx3, Tmx4,
Tnc, Tnf, Tnfaip3, Tnfrsf1a, Tnfrsf21, Tnfrsf26, Tnfrsf9, Tnfsf8, Tnfsf9, Tnik, Tnip1, Tnks, Tnks2, Tnnc1, Tnnt3, Tnpo1, Tnpo2, Tnpo3, Tnrc18, Tnrc6a, Tnrc6b, Tns1, Tns3, Tomm40, Tomm70a,
Top1, Top2b, Topbp1, Topors, Tor1aip1, Tor1aip2, Tpd52l2, Tpm3, Tpm4, Tpp2, Tpr, Tpx2, Tra2a, Tra2b, Trabd, Trabd2b, Traf6, Trak2, Tram1, Trap1, Trappc1, Trappc8, Trib2, Trim12c, Trim23,
Trim24, Trim25, Trim28, Trim3, Trim33, Trim35, Trim41, Trim44, Trim54, Trim56, Trim68, Trio, Trip12, Trir, Trit1, Trmt1, Trmt10c, Trmt1l, Trnau1ap, Trp53, Trp53bp1, Trp53inp1, Trp53inp2, Trpc4ap, Trpm7,
Trps1, Trrap, Tsc2, Tsc22d1, Tsc22d2, Tsc22d3, Tshz1, Tshz3, Tsku, Tsn, Tspan13, Tspan14, Tspan17, Tspan31, Tspan4, Tspan6, Tspyl1, Tspyl4, Ttbk2, Ttc17, Ttc28, Ttc3, Ttc39b, Ttc39c, Ttc9c,
Ttk, Ttll5, Ttll7, Ttn, Ttr, Ttyh3, Tuba1a, Tuba4a, Tubb5, Tube1, Tulp4, Tusc2, Tusc3, Tut4, Tvp23b, Twf1, Txlna, Txn2, Txndc11, Txnip, Txnl1, Tymp, Tyro3, U2surp, Uba1,
Uba3, Uba6, Ubac2, Ubap2l, Ube2c, Ube2d1, Ube2d3, Ube2e1, Ube2e3, Ube2h, Ube2k, Ube2l3, Ube2n, Ube2o, Ube2r2, Ube2w, Ube3a, Ube3c, Ube4b, Ubfd1, Ubl4a, Ubl7, Ubn1, Ubn2, Ubp1,
Ubqln1, Ubr1, Ubr2, Ubr3, Ubr4, Ubr5, Ubtd1, Ubxn7, Uchl5, Ucp2, Uevld, Ufd1, Ufsp2, Ugcg, Ugp2, Ugt2b1, Ugt2b35, Uhmk1, Uhrf2, Uimc1, Ulk1, Unc119b, Unc5b, Unk, Uox,
Upb1, Upf2, Upp2, Uqcrc2, Uri1, Usf1, Usf3, Uso1, Usp1, Usp12, Usp15, Usp19, Usp22, Usp24, Usp25, Usp34, Usp36, Usp37, Usp38, Usp4, Usp42, Usp46, Usp47, Usp49, Usp5,
Usp7, Usp8, Usp9x, Ust, Utp18, Utp23, Utp25, Utp6, Utrn, Vamp2, Vamp3, Vamp8, Vars1, Vash2, Vav3, Vcl, Vdac1, Vegfa, Vezf1, Vgll4, Vhl, Vim, Vipr1, Virma, Vkorc1l1,
Vldlr, Vma21, Vmp1, Vps11, Vps13b, Vps13c, Vps13d, Vps26a, Vps26b, Vps35, Vps37a, Vps4b, Vps54, Vrk1, Vsig4, Vti1b, Vtn, Vwa8, Wac, Wapl, Wars1, Wasf1, Wasf2, Washc2, Washc5,
Wasl, Wbp11, Wbp1l, Wdfy1, Wdfy3, Wdr20, Wdr26, Wdr33, Wdr36, Wdr37, Wdr41, Wdr43, Wdr45b, Wdr47, Wdr5, Wdr59, Wdr7, Wdr82, Wdr91, Wdtc1, Wee1, Wfdc17, Wfs1, Wipf1, Wipf2,
Wipi2, Wiz, Wls, Wnk1, Wnt9a, Wrap73, Wsb1, Wtap, Wtip, Xab2, Xbp1, Xiap, Xkr9, Xpnpep3, Xpo4, Xpo5, Xpo6, Xpo7, Xpot, Xpr1, Xrcc1, Xrcc6, Xrn1, Xrn2, Xtbd1,
Ybx1, Yes1, Yif1b, Yipf1, Yipf3, Yipf4, Yipf5, Yipf6, Ykt6, Ylpm1, Yme1l1, Yod1, Ypel2, Ypel3, Yrdc, Ythdc1, Ythdf3, Ywhab, Ywhae, Ywhag, Ywhaz, Yy1, Zbed4, Zbed6, Zbtb1,
Zbtb11, Zbtb18, Zbtb20, Zbtb26, Zbtb34, Zbtb35, Zbtb37, Zbtb38, Zbtb39, Zbtb4, Zbtb41, Zbtb43, Zbtb7b, Zbtb8a, Zc3h12a, Zc3h12d, Zc3h15, Zc3h7a, Zc3h7b, Zc3hav1l, Zcchc14, Zcchc17, Zcchc2, Zdhhc1, Zdhhc13,
Zdhhc15, Zdhhc16, Zdhhc18, Zdhhc20, Zdhhc8, Zdhhc9, Zeb1, Zeb2, Zfand3, Zfand5, Zfc3h1, Zfhx2, Zfhx3, Zfhx4, Zfp1, Zfp106, Zfp113, Zfp148, Zfp207, Zfp212, Zfp217, Zfp24, Zfp26, Zfp275, Zfp280b,
Zfp280c, Zfp280d, Zfp281, Zfp292, Zfp326, Zfp367, Zfp36l1, Zfp36l2, Zfp395, Zfp397, Zfp451, Zfp46, Zfp462, Zfp507, Zfp512b, Zfp516, Zfp518a, Zfp532, Zfp568, Zfp574, Zfp58, Zfp607a, Zfp609, Zfp62, Zfp638,
Zfp644, Zfp646, Zfp652, Zfp654, Zfp655, Zfp687, Zfp740, Zfp760, Zfp763, Zfp827, Zfp831, Zfp865, Zfp871, Zfp91, Zfr, Zfta, Zfx, Zfyve1, Zfyve26, Zfyve27, Zfyve9, Zhx1, Zkscan1, Zkscan3, Zmat1,
Zmiz1, Zmiz2, Zmym2, Zmym3, Zmym4, Zmym5, Zmynd11, Znfx1, Zng1, Znrf2, Znrf3, Zpr1, Zranb1, Zscan22, Zscan26, Zswim4, Zswim8, Zup1, Zw10, Zxdb, Zyg11b, Zyx, Zzef1, Zzz3

Targets supported by HITS-CLIP, qCLASH (18):
Fam120a, Aak1, Rad17, Depdc5, Dnm2, Rprd1a, Caprin1, Map1lc3a, Washc4, Tnfrsf1b, Anp32e, Btrc, Ccar2, Atad5, Cfl1, Atrx, Wdr18, Pdcd2l

Targets supported by qCLASH (14):
Cks1b, Dclre1b, Fbxo21, Foxc1, Lig3, Lmnb1, Mars1, Pcna, Ran, Scube2, Snx5, Tma16, Zfp469, Zic1
